Organism: Danio rerio
Source: Alliance of Genome Resources disease annotations
Evidence codes: IEA electronic annotation

Associated genes (2):
- syngap1b (synaptic Ras GTPase activating protein 1b): implicated via orthology, IEA based on SYNGAP1 (Hsa)
- syngap1a (synaptic Ras GTPase activating protein 1a): implicated via orthology, IEA based on SYNGAP1 (Hsa)

Disease: autosomal dominant intellectual developmental disorder 5
An autosomal dominant intellectual developmental disorder that has material basis in an autosomal dominant mutation of the SYNGAP1 gene on chromosome 6p21.32.
Identifier: DOID:0070035
Synonyms: autosomal dominant mental retardation 5; autosomal dominant non-syndromic intellectual disability 5; INTELLECTUAL DISABILITY, AUTOSOMAL DOMINANT 5; MRD5; SYNGAP1-RELATED CONDITION; SYNGAP1-RELATED DEVELOPMENTAL AND EPILEPTIC ENCEPHALOPATHY
Parent terms: is a autosomal dominant intellectual developmental disorder
